Factor: unc-30 (Homeobox domain-containing protein;Homeobox protein unc-30)
Organism: Caenorhabditis elegans
Source: GTRD 18.06
Method: at least one ChIP-seq meta-cluster of the factor in the promoter, -1000 to +100 bp from the transcription start site

Bound genes (1361):
21ur-10002, 21ur-10023, 21ur-10111, 21ur-10205, 21ur-10291, 21ur-10426, 21ur-10433, 21ur-10469, 21ur-10524, 21ur-10547, 21ur-10710, 21ur-10734, 21ur-10884, 21ur-10890, 21ur-10927, 21ur-11026, 21ur-11058, 21ur-11143, 21ur-11187, 21ur-11368, 21ur-11396, 21ur-11631, 21ur-11707, 21ur-11752, 21ur-11780,
21ur-11826, 21ur-11966, 21ur-12090, 21ur-12119, 21ur-12120, 21ur-12252, 21ur-12264, 21ur-12279, 21ur-12405, 21ur-12603, 21ur-1261, 21ur-13191, 21ur-13227, 21ur-13445, 21ur-13550, 21ur-1357, 21ur-13616, 21ur-13636, 21ur-13692, 21ur-13751, 21ur-13802, 21ur-13845, 21ur-14027, 21ur-14152, 21ur-14312,
21ur-14317, 21ur-14338, 21ur-14492, 21ur-14516, 21ur-14523, 21ur-14787, 21ur-14806, 21ur-15028, 21ur-15098, 21ur-15099, 21ur-15176, 21ur-15210, 21ur-15216, 21ur-15247, 21ur-15444, 21ur-15624, 21ur-15640, 21ur-15670, 21ur-1572, 21ur-1581, 21ur-1645, 21ur-1888, 21ur-2112, 21ur-2237, 21ur-2320,
21ur-2361, 21ur-2478, 21ur-2586, 21ur-2895, 21ur-3013, 21ur-3019, 21ur-3310, 21ur-3341, 21ur-3457, 21ur-3496, 21ur-3824, 21ur-3838, 21ur-3939, 21ur-3962, 21ur-3995, 21ur-4138, 21ur-4225, 21ur-4553, 21ur-4621, 21ur-4660, 21ur-4843, 21ur-4913, 21ur-5076, 21ur-5114, 21ur-5222,
21ur-5331, 21ur-5389, 21ur-542, 21ur-5629, 21ur-5652, 21ur-592, 21ur-5966, 21ur-5979, 21ur-6279, 21ur-6343, 21ur-6358, 21ur-6463, 21ur-6602, 21ur-6677, 21ur-6692, 21ur-6721, 21ur-6742, 21ur-7157, 21ur-7281, 21ur-7330, 21ur-7817, 21ur-7899, 21ur-7955, 21ur-7962, 21ur-8002,
21ur-8056, 21ur-8181, 21ur-8195, 21ur-844, 21ur-863, 21ur-8662, 21ur-8702, 21ur-8734, 21ur-8802, 21ur-8837, 21ur-886, 21ur-8870, 21ur-8889, 21ur-8961, 21ur-8963, 21ur-9015, 21ur-9135, 21ur-9212, 21ur-9241, 21ur-9299, 21ur-9319, 21ur-9329, 21ur-941, 21ur-944, 21ur-9572,
21ur-9621, 21ur-9682, 21ur-97, 21ur-9975, aakb-2, aakg-2, abcf-2, acer-1, acl-1, aco-2, acr-12, acr-14, acs-10, acs-19, acs-2, act-1, act-2, acy-1, agl-1, ags-3, AH9.7, aip-1, aka-1, akir-1, aldo-1,
alg-1, algn-10, algn-14, algn-5, alh-6, alh-9, allo-1, aman-1, ani-1, anr-20, anr-38, ant-1.1, apa-2, apb-1, apd-3, aps-2, apt-9, arf-6, arrd-18, arrd-21, arx-3, atf-4, atf-6, atg-13, atp-1,
atp-3, attf-3, B0024.3, B0034.11, B0228.1, B0228.6, B0250.15, B0250.19, B0273.1, B0350.79, B0350.80, B0350.84, B0365.10, B0379.6, B0457.14, B0457.17, B0457.6, B0478.24, B0491.6, B0496.16, bath-42, bed-1, bmy-1, brc-1, btf-1,
bud-31, C01C4.5, C02B4.9, C02C6.10, C02C6.11, C02C6.13, C02C6.5, C02C6.7, C02F5.15, C03A3.1, C03A3.2, C03C11.8, C04C11.6, C04C11.8, C04E7.t1, C04F12.15, C04G6.12, C04G6.2, C04H4.4, C05A2.4, C05B10.19, C05B10.21, C05C9.11, C05C9.13, C05C9.14,
C05C9.6, C06A1.9, C06A12.3, C06A6.14, C06A6.2, C06E7.2, C06E7.91, C07A9.9, C07H6.12, C07H6.16, C08A9.2, C08B11.13, C09B7.12, C09B7.5, C09B8.10, C09G1.6, C10C6.12, C10F3.15, C10G11.13, C10G11.14, C10G11.15, C12D12.7, C12D12.9, C14A11.2, C14A11.5,
C14F11.14, C15F1.15, C16D2.4, C16E9.19, C16E9.2, C17C3.22, C17C3.23, C17G1.9, C17H12.31, C18A3.18, C18A3.20, C18A3.24, C18B12.4, C18B12.9, C24G6.10, C24G6.12, C24H10.2, C26B2.7, C26C6.13, C26C6.14, C26C6.9, C26E6.15, C26E6.16, C26F1.13, C26F1.14,
C26F1.3, C27A7.5, C27D6.14, C27H6.12, C28G1.2, C28G1.9, C28G1.t1, C29A12.13, C29A12.20, C29E6.11, C29E6.13, C29F7.t2, C29H12.6, C30B5.16, C32A3.6, C33C12.1, C33F10.16, C33G3.12, C33G3.t2, C34D1.4, C34E7.3, C34F11.11, C34F11.12, C34F11.17, C34G6.13,
C35C5.10, C36A4.12, C37C3.16, C37C3.2, C37C3.9, C37H5.13, C37H5.15, C37H5.5, C39D10.13, C39E6.12, C40C9.16, C42D8.13, C42D8.14, C42D8.17, C42D8.9, C42D8.t1, C44C10.11, C44C11.t2, C45B2.11, C45B2.17, C46C11.3, C46C2.2, C47E8.4, C51E3.12, C52E4.8,
C53B7.11, C53C7.t1, C53C7.t2, C54H2.6, C54H2.7, C55A6.1, C55A6.10, C56G2.17, C56G7.4, calf-1, cap-2, casy-1, cca-1, ccdc-12, cct-1, cct-6, cct-7, CD4.16, cdc-48.1, cdk-4, cdk-5, ceh-13, ceh-20, ceh-38, cept-2,
cert-1, cest-26, chd-7, citk-1, cla-1, cle-1, clp-1, clp-4, cmk-1, cnnm-2, cnt-1, comp-1, cox-4, cox-5B, crh-2, crt-1, cTel17.1, cTel17.2, ctf-4, cup-14, cyc-2.1, czw-1, D1007.20, D1007.22, D1022.15,
D1022.9, D2024.15, D2092.13, daf-14, daf-16, daf-3, dap-1, dct-15, ddp-1, ddx-15, ddx-17, dhhc-14, dhs-2, din-1, dkc-1, DL2.2, dld-1, dnbp-1, dnj-11, dnj-14, dnj-19, dnj-28, dpsm-1, dpy-23, drap-1,
drr-2, dsh-1, E01A2.11, E01A2.9, E03E2.t1, eat-16, eat-17, eat-18, eat-6, ech-2, eef-1A.2, eef-1B.1, eef-1G, eel-1, eelo-2, EGAP3.2, egg-5, egl-21, egl-30, egl-4, ehs-1, ekl-4, elmd-1, elt-1, emb-1,
enpl-1, epg-7, epn-1, erp-44.1, exoc-8, F01E11.12, F02D10.11, F02D10.12, F02D10.14, F02D10.t2, F02E11.7, F02E9.5, F07A11.13, F07A11.15, F07A11.4, F07C6.4, F07H5.3, F07H5.4, F08G12.3, F09A5.11, F09D5.10, F09D5.8, F09E5.11, F09E5.18, F09E5.9,
F09G8.5, F10E9.16, F10E9.23, F10G8.10, F10G8.12, F11H8.7, F13C5.2, F13D11.13, F13D11.17, F13D11.20, F13D11.8, F13D11.9, F13D12.11, F13D12.8, F13E9.11, F13G3.10, F14F11.3, F15G9.5, F16A11.13, F16A11.5, F16B4.5, F16H9.6, F17C11.15, F17C8.10, F17E5.2,
F18G5.6, F18H3.1, F19B6.1, F19D8.5, F19D8.7, F20D1.3, F20D12.12, F21C10.10, F21F12.2, F22B7.9, F22B7.t4, F22F7.7, F25B5.3, F25D1.10, F25D1.11, F25E5.16, F25F2.3, F25H9.7, F26A1.9, F26A3.4, F26D10.22, F26D11.1, F26E4.14, F26E4.16, F26F12.3,
F26F4.14, F27C1.17, F27C1.2, F28C1.13, F28E10.1, F28E10.10, F28E10.13, F28E10.14, F29B9.11, F29F11.17, F29G9.11, F30A10.16, F30F8.10, F31A3.6, F31E8.9, F31F7.5, F31F7.6, F32A6.11, F32B4.12, F32B4.5, F32D8.13, F32D8.15, F32D8.16, F32D8.17, F32D8.8,
F33C8.7, F33C8.9, F33D11.13, F33G12.t1, F33H2.3, F35C12.5, F35C12.6, F35D11.3, F35H12.1, F37B12.6, F37D6.7, F37D6.9, F37E3.5, F38A5.2, F38B6.24, F38E11.10, F38E11.9, F38E9.8, F38H4.15, F39B2.14, F39C12.8, F40A3.7, F40F9.14, F40F9.15, F40H3.15,
F41D9.11, F41D9.12, F41D9.14, F42A9.13, F42A9.6, F42C5.14, F42C5.16, F42D1.12, F43C9.7, F43C9.8, F43C9.t1, F43D2.11, F43D2.14, F43E12.2, F44E5.4, F44E5.5, F44E7.17, F44E7.4, F45D3.2, F45E1.1, F45E1.2, F46F2.12, F46H5.2, F46H5.5, F47B10.11,
F47B8.2, F47D12.10, F47D12.3, F47D12.9, F47F2.1, F47F2.8, F49C12.15, F49E10.10, F49F1.3, F52B5.9, F52E10.4, F52H2.10, F53C11.5, F53F10.7, F53F8.6, F54A3.10, F54C8.11, F54C8.6, F54C9.12, F54C9.14, F54C9.7, F54E4.3, F54E4.5, F54E7.10, F54E7.11,
F54F12.2, F54H12.9, F55C10.9, F55D10.8, F56F10.2, F56F3.10, F56F3.11, F57B1.13, F57B1.5, F57G12.1, F57G12.6, F58A3.6, F58F9.1, F58G11.11, F59A2.7, F59C6.15, F59C6.18, F59C6.19, fat-1, fau-1, fbp-1, fbxa-128, fbxa-146, fbxa-152, fbxa-222,
fbxa-24, fcho-1, fib-1, flp-13, frg-1, gclm-1, gex-3, glb-10, glb-20, glb-3, glit-1, gly-13, gmeb-1, gmps-1, golg-4, gpaa-1, gpcp-1, grk-2, gsa-1, H01A20.4, H05G16.2, H06I04.8, H06I04.9, H10D18.1, H28G03.2,
H28G03.7, H34C03.20, H36N01.1, H36N01.4, H41C03.3, hat-1, hbl-1, hgap-1, hif-1, hint-3, his-37, hlh-11, hmp-1, hsp-1, hsp-6, hsp-60, hsp-70, hsp-90, hsr-9, htz-1, hum-2, hxk-1, icmt-1, ife-4, ifet-1,
iff-2, iglr-1, ile-2, imb-1, imb-3, immt-1, imp-2, inpp-1, ints-2, ints-4, inx-10, ipgm-1, ipla-6, ipla-7, ipp-5, ippk-1, ire-1, jmjd-1.2, jnk-1, jtr-1, jun-1, K01A11.8, K01A2.10, K01A6.11, K01A6.6,
K01B6.8, K01F9.2, K01G5.10, K01G5.11, K02B9.10, K02B9.6, K02B9.9, K02F2.5, K02F2.8, K03B8.22, K03H4.3, K03H4.4, K04B12.5, K04C2.10, K04C2.11, K04C2.t3, K04D7.14, K05B2.2, K06C4.18, K06C4.22, K07C10.5, K07C10.t1, K07D4.2, K08A8.4, K08B12.7,
K08B12.8, K08E5.7, K08E7.11, K08E7.12, K08E7.t1, K08F11.6, K08F11.7, K09A9.6, K09E9.1, K09E9.4, K09F5.12, K09G1.5, K10C3.10, K10D2.5, K10D6.21, K11D5.1, K11D9.7, K11H12.12, K11H12.13, K11H12.8, K12H4.5, kcc-2, kcnl-4, kel-3, klc-1,
klp-11, klp-4, klp-7, knl-2, larp-1, lec-1, let-60, let-607, let-70, lfi-1, lgc-46, lgg-1, lin-14, lin-23, lin-28, lin-35, lin-39, lin-54, lin-59, lin-66, linc-108, linc-139, linc-149, linc-164, linc-22,
linc-27, linc-50, linc-70, linc-73, linc-78, linc-91, lit-1, LLC1.120, lmd-3, lntl-1, lpd-7, lsy-12, lsy-13, M02B7.2, M02F4.t1, M02F4.t2, M03C11.3, M04B2.7, M05B5.10, M117.11, M117.12, M176.13, M7.15, maco-1, malt-1,
maph-1.1, max-1, mbk-2, mbl-1, mca-3, mcrs-1, mct-3, mdt-1.2, mdt-19, mec-6, mek-1, mekk-3, mel-46, mex-1, mfsd-13.1, mif-3, mif-4, mig-13, mig-5, mir-124, mir-2, mir-2218.2, mir-354, mir-52, mir-53,
mir-54, mir-55, mir-56, mir-57, mir-8186.2, mir-8209, mir-90, mog-4, molo-1, mpz-1, mrck-1, mrg-1, mrpl-15, mrps-25, msa-1, mstr-1, mtcu-2, mut-15, myrf-1, nac-3, nape-1, nape-2, ncs-2, ndk-1, ndub-8,
nhl-2, nhr-1, nhr-15, nhr-3, nhr-40, nhr-47, nhr-48, nhr-49, nhr-64, nkb-3, nlp-15, nlp-78, nmat-2, noca-1, noca-2, nos-3, npp-3, npp-5, npp-7, npr-26, nrx-1, nspd-9, nssp-1, nssp-19, nssp-52,
nssp-7, ntl-11, num-1, oig-1, osgn-1, osta-2, ostf-4, otub-2, par-1, par-5, pck-1, pck-2, pde-4, pdtf-1, pdxk-1, pfkb-1.2, pfs-2, pghm-1, phm-2, pif-1, pigm-1, pir-2, pisy-1, pld-1, plrg-1,
plx-2, pmlr-1, polh-1, ppcd-1, ppk-1, ppk-3, ppm-1.A, ppm-1.H, ppm-2, pqbp-1.1, pqbp-1.2, pqn-39, pqn-51, pqn-87, prel-3, pri-2, prp-19, prp-8, pry-1, ptl-1, ptrn-1, pxf-1, pxn-1, R01B10.7, R03D7.12,
R03D7.14, R03E9.9, R04A9.t1, R04B3.6, R04E5.9, R04E5.t6, R05D7.2, R05D7.3, R05F9.15, R05G6.5, R06C1.10, R06C1.8, R07B5.11, R09F10.14, R106.8, R107.2, R12E2.18, R13A5.16, R31.7, R90.8, rab-3, rab-5, rab-7, rabi-1, ran-1,
ran-4, rbf-1, rbr-2, rcat-1, rcor-1, rec-1, rfp-1, rgef-1, rgs-1, rgs-2, rib-2, ric-19, ric-3, ric-7, rig-3, riok-2, rpl-11.2, rpl-12, rpl-14, rpl-15, rpl-18A, rpl-23, rpl-24, rpl-3, rpl-31,
rpl-34, rpl-35, rpl-38, rpl-39, rpl-41.2, rpl-7A, rpl-8, rpl-9, rps-10, rps-12, rps-15A, rps-19, rps-20, rps-24, rps-26, rps-27A, rps-28, rps-3A, rpy-1, rrn-3.1, rskn-1, rsp-1, rsp-2, rsp-6, rund-1,
ruvb-1, sac-2, sax-7, sbt-1, sco-1, scpl-3, seb-3, sec-15, sec-61.B, sec-61.G, seip-1, ser-2, serp-1.1, set-16, set-21, set-26, sgn-1, ska-3, slc-25A37, slc-36.4, sls-2.1, sls-2.2, sls-2.4, sls-2.8, sms-2,
smu-1, snap-1, snr-4, snrp-40.1, snt-4, sor-3, spat-2, spat-3, spc-1, spcs-2, spds-1, spe-39, spi-4, spn-4, spr-1, spr-4, srsy-2, sta-1, stn-1, sucl-1, sup-1, supr-1, svop-1, swp-1, swsn-3,
swsn-7, syd-2, szy-2, T01C2.4, T01C2.5, T01H3.7, T01H8.6, T01H8.7, T02E1.2, T02E9.15, T02E9.5, T03A1.5, T04C10.7, T04C10.9, T04C12.18, T04C12.24, T04C9.2, T04D3.10, T05H10.1, T06F4.15, T07F12.4, T08A9.17, T08G11.8, T09A5.17, T10B5.13,
T10B5.4, T10H9.10, T11F1.10, T13C5.6, T13H2.7, T13H2.9, T14B4.18, T14G11.1, T18H9.9, T19D2.6, T19F4.4, T19F4.8, T20B3.14, T20D4.13, T20G5.16, T22C1.1, T23F11.10, T23G4.127, T24B8.22, T24D3.4, T24D5.9, T24H10.11, T25C12.10, T25C12.9, T26E3.13,
T26G10.1, T27E4.1, T27E4.12, T27E4.14, T27E4.22, T27E9.2, T27F2.6, T28B11.1, T28B11.14, T28B11.17, T28B11.18, T28B8.1, T28D6.4, T28F4.1, tag-340, tag-68, tasp-1, tba-2, tbb-1, tbb-2, tbc-18, tent-5, tim-1, timm-23, tmed-10,
tmem-107, tofu-1, top-2, tos-1, tpan-1, trap-2, trap-3, trm-1, tsp-21, tsp-7, tsr-2, ttbk-5, ttc-7, ttll-5, ttr-39, ttx-7, tub-2, twf-2, twk-23, twk-43, txt-19, ubc-19, ubc-21, ubc-22, ubc-6,
ubq-2, ucr-1, uggt-1, unc-10, unc-16, unc-24, unc-25, unc-26, unc-29, unc-30, unc-32, unc-33, unc-36, unc-37, unc-38, unc-40, unc-41, unc-43, unc-46, unc-47, unc-50, unc-62, unc-69, unc-70, unc-76,
unc-80, unc-83, unc-85, usp-4, VB0365.1, vdac-1, vha-15, vhp-1, vig-1, vpr-1, vps-25, vps-36, vps-39, vps-51, vps-60, W02B3.3, W02B3.8, W02D9.2, W03C9.5, W03G11.t1, W04A8.6, W04C9.2, W04C9.6, W05B2.8, W05E10.11,
W05E10.5, W06H8.12, W06H8.14, W06H8.17, W06H8.5, W06H8.6, W08E12.7, wapl-1, WBGene00013099, WBGene00016041, wip-1, Y105C5A.1268, Y105C5A.1272, Y105E8B.7, Y106G6E.7, Y110A7A.24, Y113G7A.17, Y113G7A.19, Y116A8C.9, Y119D3B.26, Y15E3A.13, Y15E3A.8, Y17G7B.25, Y17G9B.5, Y18D10A.3,
Y18D10A.4, Y22D7AL.10, Y22F5A.11, Y22F5A.8, Y24D9A.10, Y24D9A.9, Y26E6A.2, Y32G9A.15, Y32H12A.1, Y34D9A.8, Y37A1B.330, Y37A1B.332, Y37A1B.336, Y37A1B.337, Y37E11AL.1, Y37F4.11, Y37F4.7, Y38A10A.10, Y38F2AR.16, Y39B6A.43, Y39B6A.t1, Y39B6A.t2, Y39B6A.t9, Y39E4B.6, Y40C5A.4,
Y41C4A.17, Y41C4A.24, Y41D4B.4, Y41E3.7, Y43E12A.6, Y43F8B.2, Y43F8C.3, Y46E12A.11, Y46G5A.18, Y46G5A.40, Y47D3A.14, Y48C3A.20, Y48C3A.25, Y49G5B.3, Y51H4A.939, Y53C12B.1, Y53F4B.45, Y53G8AR.6, Y53G8AR.8, Y54E2A.10, Y54F10AL.1, Y54F10AM.12, Y55B1AR.2, Y55F3AM.13, Y55F3BR.15,
Y55F3BR.19, Y57A10A.38, Y57G11C.1135, Y57G11C.5, Y59A8B.24, Y59A8B.37, Y59C2A.3, Y60A3A.23, Y67D8C.14, Y67D8C.20, Y67D8C.21, Y69A2AR.18, Y69A2AR.39, Y69E1A.9, Y69H2.7, Y71F9AL.21, Y71G10AR.5, Y71G12B.37, Y71G12B.44, Y72A10A.1, Y74C9A.6, Y75B8A.23, Y77E11A.7, Y7A9D.t3, Y82E9BR.27,
Y82E9BR.3, Y82E9BR.30, Y87G2A.1, Y87G2A.18, Y97E10AR.1, ZC190.14, ZC334.12, ZC334.17, ZC412.13, ZC412.15, ZC504.13, ZC504.9, ZC506.1, zfp-3, zip-2, ZK1010.10, ZK1067.t1, ZK1193.10, ZK121.2, ZK20.8, ZK20.9, ZK287.1, ZK287.12, ZK381.40, ZK470.7,
ZK470.9, ZK54.3, ZK593.13, ZK682.10, ZK792.10, ZK836.14, ZK836.18, ZK867.14, ZK867.16, ZK994.t1, zyg-8
